telomere maintenance via base-excision repair
Macaca mulatta, Gene Ontology annotations

A telomere maintenance process that occurs by base-excision repair of telomeric DNA in response to DNA damage. Telomeric sequences are particularly susceptible to oxidative DNA damage, due to their G-rich nature.

Identifier: GO:0097698
Parent terms: is a base-excision repair; is a telomere maintenance in response to DNA damage
Aspect: biological process
Evidence codes: IEA electronic annotation

Genes annotated directly (1):
- APEX1 (apurinic/apyrimidinic endodeoxyribonuclease 1): involved in, IEA
